# nuclease activity

Organism: Bos taurus
Source: Gene Ontology annotations
Aspect: molecular function
Evidence codes: IEA electronic annotation; ISS sequence or structural similarity

Catalysis of the cleavage of ester linkages within nucleic acids.

Genes annotated directly (3):
- DDX1 (DEAD-box helicase 1): enables, ISS
- DNA2 (DNA replication helicase/nuclease 2): enables, IEA; ISS
- ZC3H12A (zinc finger CCCH-type containing 12A): enables, ISS; IEA

Genes annotated directly: enables, IEA (16):
- NYNRIN (NYN domain and retroviral integrase containing)
- FEN1 (flap structure-specific endonuclease 1)
- EXO1 (exonuclease 1)
- METTL21E (RIKEN cDNA 4832428D23-like)
- DNASE1L3 (deoxyribonuclease 1L3)
- GEN1 (GEN1 Holliday junction 5' flap endonuclease)
- ASTE1 (asteroid homolog 1)
- APEX1 (apurinic/apyrimidinic endodeoxyribonuclease 1)
- A0A3Q1M9V7
- FAN1 (FANCD2 and FANCI associated nuclease 1)
- DFFB (DNA fragmentation factor subunit beta)
- GIN1 (gypsy retrotransposon integrase 1)
- USB1 (U6 snRNA biogenesis phosphodiesterase 1)
- APEX2 (apurinic/apyrimidinic endodeoxyribonuclease 2)
- RNASEH1 (ribonuclease H1)
- SND1 (staphylococcal nuclease and tudor domain containing 1)

Shown not to apply (1):
- NME2 (NME/NM23 nucleoside diphosphate kinase 2): enables, ISS

Further genes annotated to more specific terms (164):
A0A3Q1LZ38, A0AAA9T436, AEN, AGO2, AGO3, ALKBH1, ANG, ANG2, ANKLE1, ANKZF1, APLF, ARHGEF40, Bos taurus (cattle) Nuclear RNase P (ENSBTAG00000044337.3), Bos taurus (cattle) Nuclear RNase P (ENSBTAG00000044427.2), Bos taurus (cattle) Nuclear RNase P (ENSBTAG00000044600.2), Bos taurus (cattle) Nuclear RNase P (ENSBTAG00000045394.3, ENSBTAG00000048405.2), Bos taurus (cattle) Nuclear RNase P (ENSBTAG00000063290.1), BRB, CNOT1, CNOT2, CNOT6, CNOT6L, CNOT7, CNOT8, CNPY4,
CPSF3, DBR1, DCLRE1B, DCLRE1C, DCP2, DICER1, DIS3, DIS3L, DIS3L2, DNASE1, DNASE1L1, DNASE1L2, DNASE2, DNASE2B, DROSHA, DXO, ELAC1, ELAC2, EME1, EME2, ENDOG, ENDOU, ENDOV, ENPP1, ENPP2,
ENPP3, ERCC1, ERCC4, ERI1, ERI2, ERI3, ERN1, ERN2, EXD1, EXD2, EXD3, EXO5, EXOG, EXOSC10, FASTKD5, HMGA2, INTS11, ISG20, ISG20L2, LACTB2, LAS1L, LOC112448555, LOC280930, LOC282340, LOC783267,
LOC785868, MARF1, MBLAC1, MGME1, MLH1, MRE11, MRPL44, MUS81, MYG1, N4BP1, N4BP2, NEIL1, NEIL2, NEIL3, NME1, NME5, NME7, NOB1, NOCT, NTHL1, NUDT12, NUDT16, OGG1, PAN2, PAN3,
PARN, PDE12, PIWIL1, PIWIL2, PIWIL3, PLD3, PLD4, PLD6, PMS2, PNLDC1, PNPT1, POLB, POLD1, POLG, POLRMT, POP1, POP4, POP5, PPARG, PRORP, RAD50, RAD51C, RAD9A, RAG1, RCL1,
REXO1, REXO2, REXO4, REXO5, RIDA, RMRP, RNASE2, RNASE4, RNASE6, RNASEH2A, RNASEK, RNASEL, RNASET2, RPP21, RPP25, RPP30, RPP38, RPP40, RPS3, SLFN14, SLX1A, SMG6, SUPV3L1, TATDN1, TATDN3,
TOE1, TREX1, TRIR, TSEN34, TSNAX, UCHL3, WRN, XRCC5, XRCC6, XRN1, XRN2, ZC3H12B, ZC3H12D, ZRANB3

Identifier: GO:0004518
Parent terms: is a catalytic activity, acting on a nucleic acid
Child terms with annotated genes: endonuclease activity (112); exonuclease activity (72); DNA nuclease activity (64); RNA nuclease activity (109)
